GDP-mannose biosynthetic process
Aspergillus nidulans FGSC A4, Gene Ontology annotations

The chemical reactions and pathways resulting in the formation of GDP-mannose, a substance composed of mannose in glycosidic linkage with guanosine diphosphate.

Identifier: GO:0009298
Synonyms: GDP-mannose anabolism; GDP-mannose biosynthesis; GDP-mannose formation; GDP-mannose synthesis
Parent terms: is a nucleotide-sugar biosynthetic process; is a GDP-mannose metabolic process
Aspect: biological process
Evidence codes: IBA biological aspect of ancestor; IEA electronic annotation

Genes annotated directly (4):
- manA: involved in, IBA; IEA
- mpg1: involved in, IBA; IEA
- sec53 (phosphomannomutase SEC53): involved in, IEA
- ANIA_01715 (uncharacterized protein): involved in, IBA; IEA
